Organism: Xenopus tropicalis
Source: Alliance of Genome Resources disease annotations
Evidence codes: IEA electronic annotation

Associated genes (3):
- bscl2: implicated via orthology, IEA based on BSCL2 (Hsa), Bscl2 (Mmu)
- pparg (peroxisome proliferator activated receptor gamma): implicated via orthology, IEA based on Pparg (Mmu)
- srebf1 (sterol regulatory element binding transcription factor 1): implicated via orthology, IEA based on SREBF1 (Hsa)

Disease: congenital generalized lipodystrophy type 2
A congenital generalized lipodystrophy that has material basis in an autosomal recessive mutation of BSCL2 on chromosome 11q12.3.
Identifier: DOID:0111136
Synonyms: Berardinelli-Seip congenital lipodystrophy type 2; Berardinelli-Seip syndrome; Berardinelli-Seip syndrome type 2; Brunzell syndrome BSCL2-related; CGL2; total lipodystrophy and acromegaloid gigantism
Parent terms: is a congenital generalized lipodystrophy
